microRNA set: positive regulation of mitochondrial ATP synthesis coupled electron transport (GO:1905448)
Species: Mus musculus
Database: miEAA, GO Annotations indirect mature

microRNAs (2):
- mmu-miR-199a-5p
- mmu-miR-425-5p
